Organism: Homo sapiens
Source: Enrichr library DisGeNET
Set type: genes associated with a disease
Resource: https://www.disgenet.org

Genes (110):
- ABCA1 (ATP binding cassette subfamily A member 1)
- ACAN (aggrecan)
- ADAMTS9-AS2 (ADAMTS9 antisense RNA 2)
- ADAMTSL3 (ADAMTS like 3)
- ADCY9 (adenylate cyclase 9)
- ADGRG6 (adhesion G protein-coupled receptor G6)
- AMZ1 (archaelysin family metallopeptidase 1)
- ANAPC13 (anaphase promoting complex subunit 13)
- ATAD5 (ATPase family AAA domain containing 5)
- ATP13A2 (ATPase cation transporting 13A2)
- BAZ1B (bromodomain adjacent to zinc finger domain 1B)
- BCKDHB (branched chain keto acid dehydrogenase E1 subunit beta)
- BDNF (brain derived neurotrophic factor)
- BDNF-AS (BDNF antisense RNA)
- BLTP3A (bridge-like lipid transfer protein family member 3A)
- C5orf67 (chromosome 5 putative open reading frame 67)
- CABLES1 (Cdk5 and Abl enzyme substrate 1)
- CADM2 (cell adhesion molecule 2)
- CADM2-AS2 (CADM2 antisense RNA 2)
- CALCR (calcitonin receptor)
- CCDC91 (coiled-coil domain containing 91)
- CCDC92 (coiled-coil domain containing 92)
- CCK (cholecystokinin)
- CDH12 (cadherin 12)
- CELF1 (CUGBP Elav-like family member 1)
- CMIP (c-Maf inducing protein)
- CRTC1 (CREB regulated transcription coactivator 1)
- DIS3L2 (DIS3 like 3'-5' exoribonuclease 2)
- DNAH10 (dynein axonemal heavy chain 10)
- DNAJB4 (DnaJ heat shock protein family (Hsp40) member B4)
- DNM3 (dynamin 3)
- DNMT3A (DNA methyltransferase 3 alpha)
- EEF1G (eukaryotic translation elongation factor 1 gamma)
- EFEMP1 (EGF-like fibulin extracellular matrix protein 1)
- ETV5 (ETS variant transcription factor 5)
- EYA2 (EYA transcriptional coactivator and phosphatase 2)
- FBXL17 (F-box and leucine rich repeat protein 17)
- FHIT (fragile histidine triad diadenosine triphosphatase)
- FNDC3B (fibronectin type III domain containing 3B)
- FOXO3 (forkhead box O3)
- FPGT-TNNI3K (FPGT-TNNI3K readthrough)
- FTO (FTO alpha-ketoglutarate dependent dioxygenase)
- GANAB (glucosidase II alpha subunit)
- GDF5 (growth differentiation factor 5)
- GIPR (gastric inhibitory polypeptide receptor)
- GNA12 (G protein subunit alpha 12)
- GNAT2 (G protein subunit alpha transducin 2)
- GPR61 (G protein-coupled receptor 61)
- HCG23 (HLA complex group 23)
- HHIP (hedgehog interacting protein)
- HHIP-AS1 (HHIP antisense RNA 1)
- HOXA11 (homeobox A11)
- HOXC4 (homeobox C4)
- HOXC5 (homeobox C5)
- HOXC6 (homeobox C6)
- ITGB8 (integrin subunit beta 8)
- ITIH1 (inter-alpha-trypsin inhibitor heavy chain 1)
- JAZF1 (JAZF zinc finger 1)
- KCNQ1 (potassium voltage-gated channel subfamily Q member 1)
- KLF13 (KLF transcription factor 13)
- LIN28B (lin-28 RNA binding posttranscriptional regulator B)
- LINC01720 (long independently transcribed non-coding RNA 1720)
- LINGO2 (leucine rich repeat and Ig domain containing 2)
- LMOD1 (leiomodin 1)
- LOXL1 (lysyl oxidase like 1)
- LRRC36 (leucine rich repeat containing 36)
- LTBP1 (latent transforming growth factor beta binding protein 1)
- MAP2K5 (mitogen-activated protein kinase kinase 5)
- MEF2C-AS1 (MEF2C antisense RNA 1)
- MEIS1 (Meis homeobox 1)
- MMS22L (MMS22 like, DNA repair protein)
- MRAS (muscle RAS oncogene homolog)
- MTCH2 (mitochondrial carrier 2)
- MTMR11 (myotubularin related protein 11)
- MYO1F (myosin IF)
- NCOA1 (nuclear receptor coactivator 1)
- NDUFS4 (NADH:ubiquinone oxidoreductase subunit S4)
- NPR3 (natriuretic peptide receptor 3)
- NRXN3 (neurexin 3)
- NUCB2 (nucleobindin 2)
- PACSIN1 (protein kinase C and casein kinase substrate in neurons 1)
- PBRM1 (polybromo 1)
- PEPD (peptidase D)
- PLCE1 (phospholipase C epsilon 1)
- PRKN (parkin RBR E3 ubiquitin protein ligase)
- RASA2 (RAS p21 protein activator 2)
- RSPO3 (R-spondin 3)
- RYBP (RING1 and YY1 binding protein)
- SERPINH1 (serpin family H member 1)
- SH2B1 (SH2B adaptor protein 1)
- SLC39A8 (solute carrier family 39 member 8)
- TBX15 (T-box transcription factor 15)
- TCF7L2 (transcription factor 7 like 2)
- TFAP2B (transcription factor AP-2 beta)
- TGFB2 (transforming growth factor beta 2)
- TLE3 (TLE family member 3, transcriptional corepressor)
- TMEM161B-DT (TMEM161B divergent transcript)
- TNNI3K (TNNI3 interacting kinase)
- TRIM66 (tripartite motif containing 66)
- TRIP11 (thyroid hormone receptor interactor 11)
- TSEN15 (tRNA splicing endonuclease subunit 15)
- UQCC1 (ubiquinol-cytochrome c reductase complex assembly factor 1)
- VPS53 (VPS53 subunit of GARP complex)
- WARS2 (tryptophanyl tRNA synthetase 2, mitochondrial)
- WNT2B (Wnt family member 2B)
- ZBTB38 (zinc finger and BTB domain containing 38)
- ZC3H4 (zinc finger CCCH-type containing 4)
- ZMIZ1 (zinc finger MIZ-type containing 1)
- ZNF462 (zinc finger protein 462)
- ZNRF3 (zinc and ring finger 3)

Gene list: Physical Activity Measurement
